Organism: Homo sapiens
Source: HGNC gene groups

Members (4):
CLK1, CLK2, CLK3, CLK4

Gene group: CDC like kinases (CLK)
CLK family members have shown to interact with, and phosphorylate, serine / arginine -rich (SR) proteins of the spliceosomal complex, which is a part of the regulatory mechanism that enables the SR proteins to control RNA splicing. References: PMID:33066143.
Identifier: HGNC group 480
Parent terms: subgroup of CMGC kinase families
